# Zfp985 (zinc finger protein 985)

Organism: Mus musculus
Source: DoRothEA, low-confidence levels D and E
Confidence scale: A (highest, curated) to E (lowest, predicted from motifs or co-expression)

Confidence E, positive mode of regulation (220):
2510002D24Rik, 4933405L10Rik, 4933427D14Rik, Aamdc, Acbd4, Add1, Aip, Akt3, Alkbh1, Ampd3, Amz2, Anapc16, Anks3, Apbb1, Arhgap10, Arhgef17, Arhgef25, Arl3, Arl6ip4, Bivm, Brd3os, Cacnb1, Caml, Cbx7, Ccnb1ip1,
Cdadc1, Cdipt, Cdk9, Cdkn1b, Cep68, Cers5, Cfap36, Cln5, Clpb, Commd6, Copg1, Cramp1, Crtap, Crtc3, Cry2, Cryzl1, Csnk1e, Ctsb, Ctsf, Czib, Dcp1b, Dhcr7, Dipk1b, Dnajc18, Dph7,
Dtx3, Efemp2, Efhd1, Eid2b, Eif3f, Eif3g, Eif3h, Eif3l, Eif4enif1, Emd, Enkd1, Eno2, Epc1, Ercc5, Evc2, Ezh1, Fbxo31, Fbxw4, Fcgr2b, Fcgr3, Fkbp8, Flt3l, Fmc1, Fxyd1, Gon4l,
Gprasp1, Grik5, Gtf2ird2, H2aj, H2az2, Habp4, Hand2, Helq, Hid1, Hrc, Il11ra1, Il11ra2, Ilkap, Ing1, Inpp5a, Iscu, Kank2, Kat8, Klhdc1, Lama5, Lamb2, Lgi4, Lims2, Lrch1, Lrch2,
Maf1, Magi2, Maml1, Map3k3, Map7d3, Mast2, Mecp2, Mill1, Mill2, Mob2, Mrps21, Mutyh, Naca, Nacad, Negr1, Nek9, Nenf, Nfatc4, Ngdn, Npr2, Nr2f2, Nt5c3b, Numbl, P4hb, Parl,
Parp6, Pcbp4, Pcnp, Pde1a, Pfdn5, Phf1, Phf2, Piwil4, Pkd2, Plcg1, Pou6f1, Ppif, Ppp1r3f, Prkra, Prpf3, Prrt1, Rab11fip3, Radil, Rbm47, Rgs11, Rnf180, Rnf5, Rpl14, Rpl19, Rpl22,
Rpl29, Rpl37, Rpl4, Rps25, Rps27rt, Rragb, Rras, Sarnp, Scamp2, Scmh1, Sgf29, Slc25a38, Snrpn, Sobp, Sorbs3, Spata6, Spry2, Ssbp2, St6galnac6, Stmn4, Taf3, Tars3, Tcea2, Tceal1, Terf2ip,
Thap7, Thoc1, Thyn1, Timm9, Tmem240, Tmem50b, Tmem8b, Tmod2, Tnfsf12, Tns2, Tomm7, Trpc1, Trpv4, Tsc22d1, Tspyl2, Ttf1, Tubg2, Tulp3, Uimc1, Usp13, Uvrag, Vamp2, Vdac1, Vps72, Wnt6,
Xpa, Zbtb4, Zc3h10, Zcwpw1, Zfand1, Zfp2, Zfp251, Zfp28, Zfp358, Zfp438, Zfp637, Zfp647, Zfp7, Zfp763, Zfp9, Zkscan14, Zkscan17, Zrsr2-ps1, Zscan18, Zscan21
